# Transcription factor IIS, N-terminal

Organism: Homo sapiens
Source: Harmonizome dataset InterPro Predicted Protein Domain Annotations
Set type: protein domain
Association: protein-protein domain associations by sequence similarity to domain signatures
Measurement: association by computational motif search

Genes (14):
LOC101930165 TCEANC ELOA2 ELOA3BP TCEA2 PPP1R10 IWS1 MED26 TCEANC2 TCEA1 ELOA3DP TCEA3 HDGFL2 ELOA

Link: https://www.ebi.ac.uk/interpro/entry/IPR017923
